microRNA set: GO0002669 positive regulation of t cell anergy
Species: Mus musculus
Database: miEAA, miRWalk GO mature

microRNAs (3):
mmu-miR-301b-3p, mmu-miR-223-3p, mmu-miR-19b-3p
